Organism: Mus musculus
Source: PanglaoDB
Organ: Brain
Germ layer: Ectoderm

Canonical markers (34):
- Ak7 (adenylate kinase 7)
- Ak8 (adenylate kinase 8)
- Angptl2 (angiopoietin-like 2)
- Aqp1 (aquaporin 1)
- Aqp4 (aquaporin 4)
- Calml4 (calmodulin-like 4)
- Celsr2 (cadherin, EGF LAG seven-pass G-type receptor 2)
- Cfap44 (cilia and flagella associated protein 44)
- Cimap1b (ciliary microtubule associated protein 1B)
- Crocc (ciliary rootlet coiled-coil, rootletin)
- Drc12 (dynein regulatory complex subunit 12)
- Efnb3 (ephrin B3)
- Enkur (enkurin, TRPC channel interacting protein)
- Foxj1 (forkhead box J1)
- Gfap (glial fibrillary acidic protein)
- Hdc (histidine decarboxylase)
- Hspa2 (heat shock protein family A (Hsp70) member 2)
- Krt15 (keratin 15)
- Myb (Myb proto-oncogene, transcription factor)
- Pcp4l1 (Purkinje cell protein 4-like 1)
- Pltp (phospholipid transfer protein)
- Pvalb (parvalbumin)
- Rarres2 (retinoic acid receptor responder (tazarotene induced) 2)
- Rfx2 (regulatory factor X, 2 (influences HLA class II expression))
- Riiad1 (regulatory subunit of type II PKA R-subunit (RIIa) domain containing 1)
- S100b (S100 protein, beta polypeptide, neural)
- Six3 (sine oculis-related homeobox 3)
- Sspo (SCO-spondin)
- Stoml3 (stomatin (Epb7.2)-like 3)
- Tm4sf1 (transmembrane 4 superfamily member 1)
- Tmem212 (transmembrane protein 212)
- Trim71 (tripartite motif-containing 71)
- Usp18 (ubiquitin specific peptidase 18)
- Zmynd10 (zinc finger, MYND domain containing 10)

Other markers (25):
- Catip (ciliogenesis associated TTC17 interacting protein)
- Cetn4 (centrin 4)
- Cfap126 (cilia and flagella associated protein 126)
- Cfap144 (cilia and flagella associated protein 144)
- Cfap54 (cilia and flagella associated protein 54)
- Cfap65 (cilia and flagella associated protein 65)
- Chek2 (checkpoint kinase 2)
- Cimap3 (ciliary microtubule associated protein 3)
- Cimip2b (ciliary microtubule inner protein 2B)
- Crygn (crystallin, gamma N)
- Dnah12 (dynein, axonemal, heavy chain 12)
- Dynlrb2 (dynein light chain roadblock-type 2)
- Fam216b (family with sequence similarity 216, member B)
- Iqcg (IQ motif containing G)
- Lrrc23 (leucine rich repeat containing 23)
- Meig1 (meiosis expressed gene 1)
- Myo16 (myosin XVI)
- Nme9 (NME/NM23 family member 9)
- Plxnb2 (plexin B2)
- Rabl2 (RAB, member RAS oncogene family-like 2)
- Rsph1 (radial spoke head 1 homolog (Chlamydomonas))
- Spef2 (sperm flagellar 2)
- Tekt1 (tektin 1)
- Tekt4 (tektin 4)
- Tmem107 (transmembrane protein 107)

Cell type: Ependymal cells
